Neutrophil Activation via LTB4/Polyisoprenyl Phosphate Signaling
Homo sapiens, Enrichr library Elsevier Pathway Collection

Set type: genes taking part in a curated pathway
Resource: http://www.transgene.ru/disease-pathways/

Genes (23):
- AKT1 (AKT serine/threonine kinase 1)
- FOS (Fos proto-oncogene, AP-1 transcription factor subunit)
- GNA15 (G protein subunit alpha 15)
- GRB2 (growth factor receptor bound protein 2)
- IQGAP1 (IQ motif containing GTPase activating protein 1)
- JUN (Jun proto-oncogene, AP-1 transcription factor subunit)
- LAT (linker for activation of T cells)
- LCP2 (lymphocyte cytosolic protein 2)
- LTB4R (leukotriene B4 receptor)
- MAP2K1 (mitogen-activated protein kinase kinase 1)
- MAP2K2 (mitogen-activated protein kinase kinase 2)
- MAPK1 (mitogen-activated protein kinase 1)
- MAPK3 (mitogen-activated protein kinase 3)
- PDPK1 (3-phosphoinositide dependent protein kinase 1)
- PIK3CG (phosphatidylinositol-4,5-bisphosphate 3-kinase catalytic subunit gamma)
- PLD2 (phospholipase D2)
- PLPP6 (phospholipid phosphatase 6)
- PRKCA (protein kinase C alpha)
- PRKCZ (protein kinase C zeta)
- RAC1 (Rac family small GTPase 1)
- RAC2 (Rac family small GTPase 2)
- RAF1 (Raf-1 proto-oncogene, serine/threonine kinase)
- VAV1 (vav guanine nucleotide exchange factor 1)
